Organism: Drosophila melanogaster
Source: FlyBase phenotype annotations (phenotypic class, or the anatomical structure affected)

Genes whose perturbation gives this phenotype (8):
- N (Notch): N<55e11> PMID:8787746
- sax (saxophone): sax<4> PMID:9006069
- fu (fused): fu<1> PMID:9858670
- ab (abrupt): ab<1> PMID:7498790
- l(2)gl (lethal (2) giant larvae): l(2)gl<4> PMID:7589802
- hh (hedgehog): hh<h9D> PMID:7958947
- Su(H) (Suppressor of Hairless): Su(H)<2> PMID:8787746
- Dll (Distal-less): Dll<17> (somatic clone) PMID:9303541

Phenotype: ventral row of double row of wing sensilla
Ventral-most row of the double row bristles of the adult wing composed of singly-innervated mechanosensory bristles and multiply-innervated chemosensory bristles.
Identifier: FBbt:00004337
Synonyms: ventral double row
Parent terms: is a sensillum row; part of double row of wing sensilla; part of ventral row of wing sensilla
